myeloid dendritic cell activation
Homo sapiens, Harmonizome dataset GO Biological Process Annotations 2025

The change in morphology and behavior of a dendritic cell resulting from exposure to a cytokine, chemokine, cellular ligand, or soluble factor. (Gene Ontology, GO_0001773)

Link: http://amigo.geneontology.org/amigo/term/GO:0001773
Set type: biological process
Association: gene-biological process associations from curated gene annotations
Measurement: association by literature curation

Genes (14):
- BATF (basic leucine zipper ATF-like transcription factor)
- BATF2 (basic leucine zipper ATF-like transcription factor 2)
- BATF3 (basic leucine zipper ATF-like transcription factor 3)
- CAMK4 (calcium/calmodulin dependent protein kinase IV)
- CSF2 (colony stimulating factor 2)
- DCSTAMP (dendrocyte expressed seven transmembrane protein)
- DHRS2 (dehydrogenase/reductase 2)
- DOCK2 (dedicator of cytokinesis 2)
- HMGB1 (high mobility group box 1)
- IL4 (interleukin 4)
- PYCARD (PYD and CARD domain containing)
- SLAMF1 (signaling lymphocytic activation molecule family member 1)
- TGFBR2 (transforming growth factor beta receptor 2)
- UBD (ubiquitin like modifier D)
